aldicarb hypersensitive WBPhenotype:0000016
Caenorhabditis elegans, WormEnrichr library Phenotypes WormBase 2018

Set type: genes associated with a phenotype

Genes (62):
- ocrl-1 (Rho-GAP domain-containing protein)
- del-8 (DEgenerin Like)
- nhr-66 (Nuclear hormone receptor family member nhr-66)
- nhr-142 (Nuclear Hormone Receptor family)
- ncr-1 (NPC intracellular cholesterol transporter 1 homolog 1)
- unc-25 (Glutamate decarboxylase;Glutamate decarboxylase 1)
- eat-16 (RGS domain-containing protein;Regulator of G-protein signaling 7)
- cav-1 (Caveolin;Caveolin-1)
- acr-2 (Acetylcholine receptor subunit beta-type acr-2)
- cpx-1 (Putative complexin-1)
- bub-1 (Mitotic checkpoint serine/threonine-protein kinase bub-1)
- dyb-1 (Dystrobrevin-1)
- gbb-2 (Gamma-aminobutyric acid type B receptor subunit 2)
- dgk-1 (Diacylglycerol kinase)
- mig-15 (Serine/threonine-protein kinase mig-15)
- sek-1 (Dual specificity mitogen-activated protein kinase kinase sek-1)
- ins-33 (INSulin related)
- dys-1 (Dystrophin;Dystrophin-1)
- ins-34 (INSulin related)
- atrn-1 (CUB domain-containing protein)
- plk-2 (Serine/threonine-protein kinase plk-2)
- ced-10 (Ras-related protein ced-10)
- emb-27 (Cell division cycle protein 16 homolog)
- gbb-1 (G-protein coupled receptors family 3 profile domain-containing protein;Gamma-aminobutyric acid type B receptor subunit 1)
- abts-1 (Anion exchange protein)
- bar-1 (Beta-catenin/armadillo-related protein 1)
- rpm-1 (E3 ubiquitin-protein ligase rpm-1)
- sma-3 (Dwarfin sma-3)
- jnk-1 (Stress-activated protein kinase jnk-1)
- C11E4.15 (ncRNA)
- gsa-1 (Guanine nucleotide-binding protein G(s) subunit alpha)
- mrp-6 (Multidrug resistance-associated protein lethal(2)03659)
- dbl-1 (Protein dbl-1)
- ina-1 (Integrin alpha ina-1)
- magi-1 (Guanylate kinase;Membrane-associated guanylate kinase, WW and PDZ domain-containing protein 2;PDZ domain-containing protein)
- nsy-1 (Mitogen-activated protein kinase kinase kinase nsy-1;mitogen-activated protein kinase kinase kinase)
- emr-1 (Emerin homolog 1)
- gar-2 (G-protein coupled receptors family 1 profile domain-containing protein;Muscarinic acetylcholine receptor gar-2)
- goa-1 (Guanine nucleotide-binding protein G(o) subunit alpha)
- vab-2 (Ephrin RBD domain-containing protein)
- eat-6 (Sodium/potassium-transporting ATPase subunit alpha)
- F02E8.9 (ncRNA)
- snn-1 (ATP-grasp domain-containing protein)
- rig-3 (Neuronal immunoglobulin domain-containing protein rig-3)
- npr-1 (Neuropeptide receptor npr-1)
- unc-53 (Adapter protein unc-53;Calponin-homology (CH) domain-containing protein)
- snf-1 (Sodium: Neurotransmitter symporter Family)
- mir-8207 (ncRNA)
- str-262 (Seven TM Receptor)
- unc-47 (Vesicular GABA transporter)
- ced-6 (Cell death protein 6)
- dhc-1 (Dynein heavy chain, cytoplasmic)
- unc-32 (V-type proton ATPase 116 kDa subunit a 1)
- tom-1 (Lethal giant larvae homologue 2 domain-containing protein;V-SNARE coiled-coil homology domain-containing protein)
- syx-3 (Putative syntaxin-3)
- ins-12 (INSulin related)
- slo-1 (BK channel;Calcium-activated potassium channel slo-1)
- sma-4 (Dwarfin sma-4;MH2 domain-containing protein)
- lis-1 (Lissencephaly-1 homolog)
- unc-43 (Calcium/calmodulin-dependent protein kinase II association-domain domain-containing protein;Calcium/calmodulin-dependent protein kinase type II)
- unc-73 (CRAL-TRIO domain-containing protein;DH domain-containing protein;Rho guanine nucleotide exchange factor 26;Triple functional domain protein)
- itsn-1 (Intersectin-1;SH3 domain-containing protein)
